# UDP-galactose transmembrane transporter activity

Organism: Candida dubliniensis CD36
Source: Gene Ontology annotations
Aspect: molecular function
Evidence codes: IEA electronic annotation

Enables the transfer of a UDP-galactose from one side of a membrane to the other. UDP-galactose is a substance composed of galactose in glycosidic linkage with uridine diphosphate.

Genes annotated directly (1):
- HUT1 (Hut1p): enables, IEA

Identifier: GO:0005459
Parent terms: is a pyrimidine nucleotide-sugar transmembrane transporter activity
